microRNA: mmu-miR-5622-3p
Species: Mus musculus
Database: DIANA-TarBase v9

Targets supported by HITS-CLIP (26):
Rpl8, Dync1h1, Dnmt1, Mtrex, Igf2r, Pcyox1l, Entpd5, Kmt2a, Topors, Dennd4a, Atp1b3, Zfp36l2, Afap1, Aldoa, Pkm, Pclaf, Tab2, Atp2b1, Arl14ep, Lgals3, Rexo1, Icos, Asxl1, Ccdc12, Cblb,
H4c14
